# ZNF407 (zinc finger protein 407)

Organism: Homo sapiens
Source: ChEA3, ARCHS4 co-expression library
Content: the 300 genes whose expression follows the factor's most closely across public RNA-seq samples

Co-expressed genes (300):
SMG1P1, UTRN, FTH1P26, MACF1, SMG1, ZDHHC20P2, BIRC6, MTATP6P11, NIN, HERC1, MED13L, LNPEP, SMCHD1, SMG1P3, KMT2C, VPS13B, SETX, ATM, VPS13D, USP34, HMGN1P12, BCL9P1, RPL17P35, VPS13C, CAP2,
BLTP1, PPBPP1, RNF169, TRIP12, MTCO3P11, DOCK2, LDHAL6EP, AKAP13, FNDC7, LYST, WDFY3, SSH2, CFLAR, FAM187B2P, ATP9B, DICER1, NIPBL, ERBIN, PCNX1, MYCBP2, ALMS1, RPAP2, MED13, FRG2IP, PLCG2,
DISC1, IQGAP1, TIGD1, DOCK8, BOD1L1, SPG11, SCAF8, TMF1, ATP11B, SYNE2, GVINP1, SFT2D2, TET2, WDR7, KIAA1328, FRYL, SYNE1, FABP12, FAM13B, USP24, MBNL1, KCNA3, OR51N1P, DOCK10, HMGB1P47,
EPB41, USP15, B4GALNT2, JMJD1C, NFAT5, DMXL1, CEP192, BACH1, KDM7A, PARP8, BFSP2, KAT6A, AHNAK, ACAP2, ITSN2, CYCSP39, HECTD1, DYRK1A, CHORDC2P, ZBTB37, AFF1, DNAJC13, ASH1L, FTLP12, MGA,
LRBA, FRK, EP300, SETD2, LRRK2, XRN1, HSPE1P23, WNK1, GPATCH2L, DOCK11, UBR4, HIRAP1, DDX60L, DMXL2, ATAD2B, TCP11L2, MAP3K1, BCLAF1, NIBAN1, MIPOL1, UBR5, RESF1, MAP3K2, MTRNR2L1, CHD1,
TRPM7, BLOC1S6, SORL1, NCOA2, HECTD4, ROCK1, ARFGEF1, NRSN1, SPANXN1, RANBP2, HELZ, RALGAPA1, CDK12, LRRC37A4P, TAOK1, PTPRC, DENND4A, MTRNR2L8, GCSHP2, PCM1, MTRNR2L6, DOP1A, TUT7, JAK2, NSD1,
SZT2, DDX6, PTPN22, VPS13A, RNF213, FAM228B, HIVEP1, SP1, KMT2A, UBR3, NDUFB5P2, ZNF207, NCOR1, CCL21, NUFIP2, ADAM32, TAF1, KDM5A, PIK3CG, RLIM, OSBPL8, ASXL2, BANF1, RGPD8, TASOR2,
MARCHF8, UHRF2, AGA, IGF2R, BRWD1, MDN1, NF1, NR2C2, USF3, TMEM131, HIPK3, IKZF1, ERCC6, CYCTP, UBR2, ELK4, MCTP2, KLHL2, SALL4P2, KRT19P2, CREBBP, DDHD1, UGT2B24P, SLC12A6, FSIP2,
EPC1, PARP14, RIC1, HIVEP2, EPG5, PRDM2, MON2, AKAP11, TMEM14EP, SMARCA2, RBM33, BRWD3, PCNT, TRANK1, ARFGEF2, ZNF496, N4BP2L2, WDR26, ATG2B, SOS2, SCAF11, PDE7A, KMT2D, SULT1B1, COX8A,
PRR14L, FRY, CNTRL, TDRD5, KANSL1, ERC1, ASTN2, TCF20, MBD5, HELB, WAPL, ATP5MC2, TCP11X3P, TASOR, PTPRJ, SLK, INTU, NOTCH2, DENND3, ATP5MF, KDM5D, IRAK3, SLFN5, AFF4, KDM4C,
COX4I1, AHR, ITGA4, TLR4, APOL6, RBM15, COX6B1, MDM4, MARF1, KYNU, COX6A1, HSPD1P8, VCPIP1, BPTF, SNX13, GPX4, TBCEL, REV3L, TENT5C, CCDC125, USP25, CR1, PARP9, SMCR8, DST,
SPEN, MDH2, UBN2, NAIP, ZNF106, ASCC3, ZEB2, GTF3AP1, BDP1, NDUFB11, ZNF460, TNRC6B, PNPT1P2, ZC3H11A, SGIP1, IZUMO3, SYNE3, UGGT1, CHD2, INPP4A, MYO9A, NDUFS5, NOTCH2NLA, CDH12, TPR
